Organism: Homo sapiens
Source: miEAA, miRTarBase mature

microRNAs (3):
- hsa-miR-484
- hsa-miR-93-5p
- hsa-miR-218-5p

microRNA set: PI4KA
